microRNA: mmu-miR-210
Species: Mus musculus
Database: miRecords validated targets

Validated targets (4):
- Acvr1b (activin A receptor, type 1B): PMID 19520079
- Efna3 (ephrin A3): PMID 18539147
- Nptx1 (neuronal pentraxin 1): PMID 18539147
- Tcf7l2 (transcription factor 7 like 2, T cell specific, HMG box): PMID 20492721
